CXCL9 (Homo sapiens): relations recorded in MSigDB transcription factor motif sets

CXCL9 has its expression controlled by CEBPG; HNF4A; RELA.